microRNA set: spermidine binding
Species: Mus musculus
Database: miEAA, miRPathDB GO Molecular function mature

microRNAs (4):
- mmu-miR-5110
- mmu-miR-5124a
- mmu-miR-540-5p
- mmu-miR-764-3p
